Disease: combined oxidative phosphorylation deficiency 13
Species: Caenorhabditis elegans
Database: Alliance of Genome Resources disease annotations
Description: A combined oxidative phosphorylation deficiency characterized by development of severe neurological impairment in the first months of life that has material basis in homozygous or compound heterozygous mutation in the PNPT1 gene on chromosome 2p16.1.
Identifier: DOID:0111467
Synonyms: COMBINED OXIDATIVE PHOSPHORYLATION DEFECT TYPE 13; COXPD13
Parent terms: is a autosomal recessive disease; is a combined oxidative phosphorylation deficiency
Evidence codes: IEA electronic annotation

Associated genes (1):
- pnpt-1 (polyribonucleotide nucleotidyltransferase): implicated via orthology, IEA based on PNPT1 (Hsa)
